Organism: Homo sapiens
Source: ChEA3 tissue library, lung
Content: genes co-expressed with the factor in samples of this tissue

Co-expressed genes (300):
AC092159.1 BARHL1 IGLVIVOR22-1 OR10R3P KIF5C ZIC5 OR10R2 STMN4 GK2 ZIC2 NHLH2 SLC17A6 EPHA8 UNC5A ELAVL2 GNG3 CBLN1 NETO1 DCX TMEM151B CKM INS AC005178.1 INSM1 GGACT
CHD5 CNGB3 NEUROD6 MEP1B EBF3 KCNK16 INSRR CPLX1 ARHGEF4 CNTNAP2 KCNQ2 RP11-632K21.3 SSTR3 TTC9B TTBK1 HOXA9 CCDC188 CABP7 PRIMA1 SNCB RGS8 PRPH IGFBPL1 SNAP91 KIF5A
TUB CDK5R1 ANGPTL7 CACNA1B ATP1A3 PAX4 KRTAP5-1 THSD7B PRAMEF10 UNC13A SPATA31E1 RPL36P1 GRM4 KIF1A CCDC154 SCRT1 SCG3 VWA5B2 LBX1 GNAO1 ADAM22 CYCSP8 EML6 PPP1R17 RP11-810H18.1
RP11-404O13.4 SUMO2P2 NRXN1 DLX3 RP4-668E10.2 SOWAHA RP1-81D8.5 MRPS21P8 CTD-2105E13.6 GABRB2 UTS2R NEUROD1 L1CAM TMOD2 PGBD4P6 MTND6P14 TLCD3B XKR7 CAMKV RBMY2AP KCND2 MTCYBP9 TMEM121B SCAMP5 TCEAL7
PDIA2 HEPACAM2 HS3ST5 DUSP26 TRIM9 POLR3KP2 FEZF1 MTCL3 ANKRD34C RP11-445P19.2 MTND1P19 NDUFA5P8 PPFIA4 RBMY2CP RBMY2DP MRPS21P7 BRSK2 CADPS DACH1 PRDM8 RP11-97O12.3 RP11-303G3.10 OR8I4P CUX2 AVPR2
CELF3 RP11-321L2.3 RP11-613E4.4 AC123900.2 RP3-403A15.5 WNK2 PPFIA2 NMS HMGN2P26 RP11-692C24.3 RUNDC3A NSG1 DEFB136 RP11-118M12.2 DEFT1P2 RP11-359B20.5 KCNK17 RIMS4 MAPT NGB TRBV5-2 RP1-225L15.1 NRXN2 KRTAP10-13P RP3-491M17.1
MAST1 ADGRL1 MYC RP4-810F7.1 RP11-325K19.6 SSX11P AC006328.1 AC012005.2 AGAP1 TMEM145 FOXG1 SLC6A15 RP11-545G3.2 RP11-90P16.2 CAMK2B RP11-390C19.1 RP11-485B17.3 MEST RP11-359P14.3 KRTAP10-12 RP11-500K19.2 RP11-726G23.8 NTN3 BOD1P2 TMEFF1
SYP AC006335.6 RP1-302D9.5 HOXA10 TSPY14P HOXD10 RP11-529O20.2 RP1-43O17.1 AC010141.8 MRPL42P3 DEFA10P ATP2B3 DRD2 OR51A2 RP11-19P22.3 NDUFB4P7 TAAR7P CTD-2526A2.5 RP11-528M18.3 MTND5P41 CH17-223I5.10 GRIA2 AP000244.11 MTHFD2P2 PRAMEF29P
RP11-536C10.22 RP1-93L7.4 MLXIPL RP11-5K16.3 RP11-444C12.1 AC117490.2 RPL35AP4 HMGA1P7 NMNAT2 ANKRD13B RP11-266I3.7 GPRIN1 RP11-38O14.6 ATP6V0E1P4 DEFB105B PHKG1P4 RP11-744J10.2 USP9YP30 TRAPPC2P10 CTD-2206N4.5 H2AP RP11-593P24.4 RP11-72M10.2 RP11-573C10.1 DEFB130A
RP11-1236K1.1 RP11-50O21.1 RP11-809F4.4 RP11-461O14.3 RP11-218D6.3 RP11-109F19.1 RP11-162D9.1 MTCO3P46 RP11-793L10.1 RP11-428G5.6 KRTAP19-2 ZYXP1 SLC8A2 VN1R76P GS1-466O4.2 RPL18AP17 CTC-258N23.3 IGHV1OR16-2 RP11-543F8.3 DEFB128 RP13-644M16.2 RP11-716D19.1 RCOR2 RP11-109P14.2 AC097463.2
HOXD13 KRTAP9-10P ELOCP14 ELOCP7 RP11-182J1.11 TARDBPP2 C2orf69P4 RP11-160K17.1 RAB9AP1 RAB9AP3 CTD-2526L21.2 RP11-401E14.3 PEG10 RP11-296L20.1 AC016694.2 RP11-373F14.1 RP11-212J19.1 RP4-655C5.7 RP11-483E23.10 IGHD2OR15-2A IGHD2OR15-2B TSPY21P RP11-441G8.1 RP11-586K12.7 CH17-184J24.5
AC005042.1 AC006499.9 AC008622.1 AC008641.1 AC011380.1 AC012363.1 AC015818.6 AC016734.1 AC018902.1 AC022210.1 AC026449.1 AC055866.1 AC063956.1 AC063956.2 AC069499.1 AC073130.2 AC104581.1 AC105009.1 AL049872.1 AL135842.1 AL138751.1 AL158839.1 AL356135.1 AP001888.1 CH17-184J24.2

Transcription factor: FERD3L (Fer3 like bHLH transcription factor)
